abnormal duodenal goblet cell morphology
Mus musculus, Mouse Genome Informatics, Mammalian Phenotype annotations of single-gene genotypes

any structural anomaly of the glandular simple columnar epithelial cell found in the mucosal lining of the duodenum of the small intestine, whose primary function is to secrete gel-forming mucins, the major components of mucus

Identifier: MP:0013796
Synonyms: abnormal duodenum goblet cell morphology
Parent terms: is a abnormal duodenum morphology; is a abnormal intestinal villus goblet cell morphology

Genes whose perturbation gives this phenotype (1):
- Cldn15 (claudin 15): Cldn15<tm1Sats>/Cldn15<tm1Sats> PMID:18242218
